Relations of Homo sapiens RHBDD3 in MSigDB transcription factor motif sets, through Pathway Commons

RHBDD3 has its expression controlled by HSF2; JUN; MAX; MAZ; MYB; MYC; MYCN; NRF1; TFCP2.